metaphase plate
Drosophila melanogaster, FlyBase phenotype annotations (phenotypic class, or the anatomical structure affected)

Genes whose perturbation gives this phenotype (4):
- dup (double parked): dup<a1> PMID:15671062
- lin-52 (lin-52): lin-52<93> (germline clone, maternal effect) PMID:22688510
- pim (pimples): pim<IL> PMID:15671062
- thr (three rows): thr<1> PMID:15671062
